Curated Gene Ontology annotations of one organism
Evidence codes: ISS sequence or structural similarity

host cell cytoplasm (cellular component, GO:0030430)
- C (Capsid protein): located in, ISS

Organism: Hepatitis B virus duck/DHBV-3
